# familial partial epilepsy

Organism: Homo sapiens
Source: GenCC gene-disease validity submissions

Genes (1):
- PIK3C2B (phosphatidylinositol-4-phosphate 3-kinase catalytic subunit type 2 beta): moderate (autosomal dominant, PanelApp Australia) PMID:35786744

Identifier: MONDO:0017704
